Organism: Homo sapiens
Source: GTRD 20.06 (part 2 of 5)
Method: at least one ChIP-seq meta-cluster of the factor in the promoter, -1000 to +100 bp from the transcription start site

Bound genes, continued:
BDH2, AC009522.1, MIR4449, NDUFAF8, LONRF2, ENSG00000279476, FRMD6, NDUFV3, AC023389.1, RGS1, EXT2, IFNAR2, ENSG00000238018, CSF2RBP1, AP001453.1, ING2, SGSH, ENSG00000225981, KLF7, NCKAP5L, MSRB1, HEXB, SNORA13, ATPSCKMT, ENSG00000246877,
SLC75A1, SLC39A1, STK11IP, ENSG00000269145, AVPI1, AMACR, ZFYVE27, KLHL6, OSCAR, TIMM23B, ENSG00000267268, CPPED1, STX8, SNAP29, BTF3, ENSG00000230140, ENSG00000277108, GUK1, IRF2BP2, TLK2, C1GALT1C1, MIR5696, AC073896.4, NUDT9, ENSG00000223635,
KIF17, COX11, ZNF608, SVIP, SLC66A1, ACSL6, FOSL2, MT-ND4, MMADHC-DT, PARP12, ENSG00000253720, ALKBH6, KNL1, LRMDA, MRPL13, SH3TC1, SNX13, SPRY1, GXYLT1, RNF41, ENSG00000264860, NHLRC3, EPS15L1, RNF213-AS1, EP300-AS1,
RIMKLB, UCK1, TMEM222, IQGAP2, NCOA4, MED6, DEF6, SFXN5, JARID2-AS1, HLA-A, DCTD, ZNF586, ENSG00000248092, PSMB10, PSMC1, ZNF433-AS1, SERHL, AC242426.2, AC027644.3, CLIC5, MIX23, DNAJC19, CLPTM1L, RFX2, TRPC4AP,
ACKR1, HDAC8, TMEM117, AC023509.3, TNFRSF21, PRDM10, TMA7, RHOG, ENSG00000259381, ATP6V1E1, CMC2, SLC41A1, STXBP1, LINC02790, CRYM, AL139099.1, ENSG00000213645, PSMB8, CEBPB, LCN8, TMEM168, COLEC11, RNU6-1256P, LAS1L, Z98749.1,
LMBRD1, FNDC5, TRAPPC3L, ZC3H18, RNVU1-34, ENSG00000275674, ENSG00000248215, CNTN2, RAD52, ENSG00000273596, NPW, ENSG00000272762, ENSG00000230124, ARK2N, ZNF444, ASRGL1, UBE2D3, VPS52, BBIP1, ENSG00000272693, ENSG00000245261, CENPV, MRPS25, AF111167.1, ENSG00000255663,
ENSG00000238287, PROSER2-AS1, ATP6V0B, TMSB15B, LSM5, PARP8, JRKL, PLA2G12A, WAPL, ENSG00000233825, MADCAM1, PSAT1, RNU6-563P, ESD, POLR1H, PRDX1, ENSG00000225675, THAP5, CD83, INTS6-AS1, ARID3B, AC007001.1, ENSG00000283228, RNU5D-1, NINJ2,
SCYL2P1, ENSG00000267346, PHF3, DDX10, ENSG00000279489, WHAMM, ZNF74, TEX9, ENSG00000259338, ZNF652-AS1, Z98752.4, ENSG00000250299, ECHDC2, DDX60, ANXA7, MIR3190, ARV1, MTND5P17, ZNF606-AS1, AC004147.1, FDXR, SLC9A8, RN7SKP234, SUN2, GAK,
AL691482.3, SRCIN1, LINC02391, IDNK, KAZALD1, NRBP2, BMI1, PHB2, IQCF2, TNFRSF10D, PARVG, IL2RB, SH3RF2, ARHGAP19-SLIT1, ANGPTL6, CCDC86, NAA60, GPR107, STAG1, SLC38A9, ENSG00000273297, DLGAP1, BRD8, CEP192, SP140,
MT-CO1, CFAP126, RNA5SP441, AP1M1, ENSG00000236677, GTF2E2, CRAT, KCNA1, TMEM18, CNPPD1, FBXW7, RRS1, ENSG00000231808, TNS2-AS1, USP20, PRLR, SMARCD2, RN7SL842P, DUSP3, ENSG00000225813, TNFRSF10C, KCTD12, UBB, COPS7A, NTNG1,
SOCS1, ARMC5, SEPTIN9, SGK1, C1orf50, TMEM42, NRARP, BTAF1, ENSG00000250666, IKBKG, PPM1H, SYT11, PELO, ARAP2, LOC105371430, Z93930.2, PYCR1, RTRAF, DCAF16, AP003049.2, ZNF26, NRROS, RIC8B, ENSG00000264187, SMC5,
MSRB2, AC015802.4, TRIM33, AL512625.2, BNIP3P25, SLC50A1, AAR2, IMMP1LP3, AC074029.3, DNAJC4, ENSG00000232022, NRG4, BMAL2, TTC21B, CTDSP2, ZNF813, CFAP298, NCAM2, CDC25B, H3P42, TTLL13, ENSG00000259251, NR2F1, INTS9, AC026464.2,
MARCHF2, AL158832.1, ENSG00000224647, LOC105370460, ZNF696, TNKS2, LOC100422399, GTF2IRD1P1, SORBS2, DBIL5P, ANKRD26, ATP5MF-PTCD1, LY9, CSGALNACT2-DT, IL38, S1PR1, TP53RK, PAGR1, SLC5A4-AS1, COX7A2, RPL24, LINC00520, SMYD5, H2BC6, MYLK3,
FAM218A, LY75-CD302, RGS6, TLE5, RHBG, LOC124903667, AC084116.1, PDE4D, ORC4, SELENOT, LOC102724323, ENSG00000251396, ENSG00000255513, TMEM25, ODR4, NUF2, UTP18, SNHG19, BBS10, IWS1, RNF14, LRRC37B, BOD1L1, ENSG00000283352, CCDC82,
ENSG00000139323, UBAP2, PKM, PFAS, PIGB, BOP1, ABRAXAS1, JMJD7-PLA2G4B, WASF2, AL355076.2, MIR551B, SH3RF1, HNRNPUL1, SUV39H2, ENSG00000280177, UTP14A, SCARNA13, STK40, VAPA, ZNF799, Z99774.1, C1orf52, HOXB13, ENSG00000263370, C1orf105,
ENSG00000255104, PTPRA, IGF2R, DNAJC17, ARFGAP1, EMD, USP24, RN7SK, PRELID3B, TRIM5, LINC01778, ASH1L, ENSG00000232098, PDGFRB, AL160408.3, MAGOH-DT, CYB561A3, ENSG00000279430, MCTP1, PCDH9, SYNE3-AS1, MPHOSPH8, ARL2BP, ENSG00000196266, RUSF1,
MIR641, TMEM45A, ZFP36L2, LINC02609, SLC25A28, DUSP11, SPACA9, RHBDF2, AC087239.1, CDCA3, ENSG00000273154, ZNF837, ALDH9A1, NKILA, LRG1, FAM133B, DLGAP4-AS1, IQSEC1, AC008676.1, JMJD1C, PPIP5K2, DYNLT1, DUSP5, NSG1, SORL1,
CEP44, MARCHF6, AUP1, RAB27A, CAST, SMAD2, ZNF57, ZNF771, NUP210, HAX1, EFEMP2, THYN1, ATRN, SLC71A1, STXBP5, NDUFS7, NCAM1, BBOF1, LOC101926907, RBM19, RAD54B, FKBP7, RECQL5, NDUFAF3, PHKB,
ENSG00000242337, FCMR, DZIP3, LEF1, KCNH2, SH3GLB2, FO704657.1, SRSF2, WDR77, UAP1L1, ATN1, ALDOA, ENSG00000278404, RPS15P8, FIP1L1, ZCCHC17, ALG10, ARFIP2, TCEANC2, ZZZ3, AC008764.7, CSTF2T, AL138966.2, LOC101929270, SPATA20,
AC022916.1, ENSG00000278982, MIR4512, AURKB, TFIP11, DIAPH3, LRRC52, PCBP4, METAP1, USP27X-DT, LYAR, EIF1AD, H2AC7, LINC02507, XRCC6, ASTN2, CBLB, NKAIN1, BRWD3, SPOCK3, RASGRP2, INPP5K, AC004908.2, SLX9, GGT6,
SPNS2, MBD6, NTHL1, ENSG00000258082, SH2D3C, PFDN1, RABGGTA, EIF5, NEMP2-DT, ENSG00000233268, SPN, TERC, C1QL1, PJVK, SYNGR4, RUBCNL, GRINA, NR1H2, EIF2B4, SYCE3, TMEM185B, ENSG00000249494, TRIM69, ENSG00000275103, MTCO2P34,
ARB2A, ENSG00000270433, MX2, RNMT, AL137779.1, HTT-AS, TRABD, ZBTB42, MOSPD3, ENSG00000223605, PEMT, MECP2, SANBR, P4HTM, MAP3K11, ENSG00000228506, AC092747.1, ZFAND3, PDCL3, PACRG-AS3, ENSG00000236269, SDC4, SMARCD3, KCNN2, PLEKHM3,
CCDC167, BABAM2, KCNH4, ZBTB10, NPAS3, AC022098.2, FNDC3B, KLHL3, SGSM2, NSMCE1, SP100, BUB3, AP001412.1, ENSG00000257252, AC012676.3, MASTL, NCAPG2, POLR2J2, SNX29, AL121672.1, CASP6, C4orf17, GSAP, ENSG00000272772, TRMO,
TRIM27, SLC18B1, AL392046.1, HTRA2, F10, LINC02901, KRTAP10-6, AL133343.1, RUMY1, ROR1, INTS10, GSTCD, ZNF397, EDEM3, IGHV7-34-1, LINC00939, SLC2A4RG, OPA1, SAMSN1, CTSF, PMS2P4, FERMT3, FAM81A, RRP15, AL591222.1,
KIAA2013, RNU4-38P, RIN3, TRAM2, CSF2, KRT18P38, DHX40, STX18, AL356488.2, MYG1, MIR574, ENSG00000277427, EIF2B2, RNASEH1, MIR4328, CFAP20, ENSG00000267395, MMAB, AC136475.7, DGKG, FMR1, CNOT3, PAAF1, RPL23, MAP3K7,
ENSG00000232298, COPG2, TMEM138, CZIB, MIR6871, BAZ2A, UQCC6, TOX4, SOX12, CKS1B, BLTP1, H2BC26, NICOL1, YTHDF3, ZFX, NUCB1, GPANK1, MIR4530, HPCA, DEXI, G6PD, MAN2C1, SLC5A3, ACTR1A, GRB2,
EIF4A1, TMOD3, KTN1-AS1, ZNF211, FAM86FP, LRP1, FKBP15, ATP6AP2, ULBP2, TK1, ENSG00000280020, FCGRT, JPT1, ZNF609, SSBP4, NFE2L1, FAM167A, NDUFB10, NDUFA9, MMUT, SEC61G-DT, GTF2B, SAMM50, ATP6V0D1, LRIT1,
BMS1, CLNK, ATP5F1B, ABHD18, ZBTB26, RILPL2, CENPF, NUCLEOLIN, CELF5, MIR196A1, TCF7L2, SUPT6H, STRIP1, GCLM, REPS1, NCBP3, ENSG00000273571, PPP1R12A, B3GAT3, DMD, AC009560.1, STIMATE, AURKAIP1, PPP1R3B, BRAP,
FAUP4, SLC61A1, ENSG00000267416, PTGR1, ABCD1, FLCN, VTI1A, MRPL30, ZNF408, ENSG00000206120, HSPA5, ELK4, RBPJ, PLA1A, PPP1R14B, ENSG00000279988, WAC, ENSG00000267360, ZNF511, CDK7, ABCF1, RAI1, IQCH-AS1, PCBD2, NUMA1,
TMEM232, USP30, RABGAP1L, VPS53, TMEM63A, SNORD101, SNORD48, ZNF544, METTL8, MGLL, VAMP7, STAP2, RRAGC, CFL2, ENSG00000259577, DDX6, GINS1, FRS2, ENSG00000227671, UGGT2, RPL13A, PBK, ZNF709, RPS4X, NDRG1,
ZNF638, STX18-AS1, ZC3H7A, UBE2E2-DT, DDX50, ENSG00000259348, ID1, RNA5SP103, FSTL3, H1-2, ZNF845, MRPS16, MIF4GD-DT, REV1, ENPP3, IKZF5, DCAKD, LSM2, GADD45B, CCDC174, EIF2AK3-DT, AC125613.1, TRIM32, PPP3CC, SPTBN4,
CASTOR3P, TMEM123, ARID2, LOC124903037, MRPL45, C9orf78, TAF15, ARL1, PAICS, ENSG00000227540, ENSG00000270708, PSMD13, OXSR1, ADAMTS12, ANO8, AC090527.3, TOP2A, ENSG00000253618, NR1H3, SLCO3A1, H2AC20, COMMD4, ZNF594, JUP, CPXM1,
ENSG00000229944, SPAG4, MTTP, NUDT16L1, KYAT1, XRCC3, AC097372.1, ENSG00000273806, UBE3B, NSUN5, GPR6, DPCD, EIF3L, ANTXR2, PER2, LINC01572, HINT1, ISY1-RAB43, BX284668.6, NUTM2A-AS1, EGFL7, SNORA80D, PFKM, ENSG00000249577, ELOB,
CPLX3, RAD51B, BSCL2, BACE1, ENSG00000256500, QDPR, CCDC180, NEK7, TCAM1P, KMT2D, FAM227A, ENSG00000205794, ZNF138, AL162231.2, ERCC5, AC013726.1, PROS1, SCRN2, ABHD17B, VPS26B, ZNF440, FBLIM1, SEC11C, EXOC1, STARD4,
GLI1, JUND, MT-TY, EIF3J, TEF, RITA1, SYNPO2L, ZNF20, ENSG00000230658, ENSG00000283000, ZNF805, ENSG00000159239, FANCD2OS, CELSR1, ENSG00000213888, IL36G, ENSG00000242162, FLYWCH2, ASB1, TUSC2, ZNF268, LHFPL6, RMI2, BCAS3, MFSD12,
ATP5F1A, NAALADL2, PPP1R9B, MIR5087, LINC01093, TTC22, RN7SKP23, GATC, TRAPPC6B, RPS15A, WASHC5, PSMC3P1, ADORA2A-AS1, PHB1, KMO, COQ8B, NEDD9, HCCS, GTF2E1, ENSG00000267712, FNBP1, KCNB2, CHM, SEC23A-AS1, ENSG00000270177,
LNCATV, GNB1L, INTS5, CPSF6, ARFIP1, GLRA1, MIEF1, KL, WDR6, NOC4L, CCDC90B, SCNN1G, RAB3GAP1, ZHX1, TRAJ7, SCYL3, SLAIN2, SLMAP, MRPL38, LOC124904795, PRCP, DZANK1, NAV2, LINC01619, INTS3,
GMCL1, OAS2, ZNF333, HHAT, ADSS1, RN7SKP242, HYCC2, NBN, ENSG00000241069, ZNF652, PPOX, MRPL20-AS1, SLC25A13, PITPNB, TMEM219, HEXA-AS1, PKIA, AC124069.1, RFC1, EFNA5, P4HB, CXCL16, ENSG00000273270, ENSG00000223503, RNF216P1,
AL512604.3, ENSG00000226747, ENSG00000279879, ENSG00000226804, ENSG00000258963, PMEPA1, PXK, CTB-30L5.1, FCHSD2, ZNF765, TSPAN4, CCR1, PAXBP1, LTV1, SSTR2, CAPS2, TMEM161A, NFKB1, TC2N, PARP10, SEC1P, EDEM1, SNHG15, SRRD, ZNF432,
NFX1, ZNF644, LOC441239, RUNX3, CLSTN1, IFT54, ZDHHC17, CACNG2, SIN3B, AP001120.1, GIHCG, DOLK, TSTD2, PES1, PTPRJ, BCLAF1, RPP25L, CHLSN, AFG3L2, INPP5E, PALM3, RNA5S17, LYSMD3, MYO1C, LRRC32,
ENSG00000272822, LINC01780, TIGIT, STXBP5-AS1, ENSG00000267174, MAN1A1, ZBTB44-DT, BTG3-AS1, NFE2L2, YARS2, MIR4425, TSEN34, SRPRB, AC133550.3, ENSG00000276868, SMIM29-AS1, DTD1, DARS1, EIF3F, BHLHE22, HEATR3, ENSG00000267261, TAMALIN, MTDH, DCLRE1C,
ZER1, TLE3, RN7SL521P, ENSG00000230091, KCNQ2, LCMT1-AS1, STK17B, UCHL5, ENTPD5, DGKZ, KRT223P, EXOSC4, GTF2IP12, NSMCE4A, ENSG00000256966, SKP1, WDR24, ZNF32, COPZ2, DEPDC5, TRPV3, ZNF598, ITPKA, MIR8063, AL590714.1,
HLA-K, KLHDC4, SEC11A, ETFA, KPNA3, VOPP1, MTHFR, PDZD11, JKAMP, ANKRD27, SATB2, AC087276.2, RNPC3, DRC3, AGBL2, PGK1, RBBP6, ZBTB34, NKAP, ENSG00000260282, DDX11, PSMA5, RCE1, MYL9, FAM117A,
AC099508.1, SLC16A7, AC007991.2, IPO11, ENSG00000242791, CHCHD1, ENSG00000279925, SMIM20, GALC, ENSG00000225446, ENSG00000258653, PNRC1-DT, TLCD3B, LHFPL5, NAA50, PICK1, POLR2D, ARHGAP15, EMID1, CCSER2, NSMCE2, MIR320C1, PCNA, AC021188.1, ARFGAP3,
ENSG00000100101, SCARNA6, GLUD1P2, ENSG00000283679, GTF2A2, LANCL2, MARK3, CENPM, NDUFC2-KCTD14, SLC35H1, ITGB4, TOMM20, AL590787.1, CAMKMT, ARHGEF11, ENSG00000224311, RAB7A, ACOXL-AS1, ARHGAP11B-DT, THEM6, LAMA2, ENSG00000279631, ENSG00000227160, SLFN12, GTSE1,
PALD1, ENSG00000253133, ZNF75D, SPATA13, ZNF510, TIMM10, ATRAID, HSD17B6, ARHGEF17, TAGLN2, NAMPT-AS1, AC036214.2, DEF8, ENSG00000278665, MIR3928, VIM, RNU2-37P, MRNIP-DT, GPATCH11, EOLA1-DT, LINC00574, PHLPP2, CBR3-AS1, ZFAND2A-DT, SLC12A9-AS1,
RNU6-951P, H2BC5, METTL5, WDR54, CEMIP2, GALNT6, AFG3L1P, ARIH1, PANK3, PLEKHB2, VPS33B, NR1D1, ENSG00000224467, ENSG00000280014, SNHG26, IDH1, TPTE2-AS1, AC005332.4, HECTD2, ZC3H3, TNKS, HDDC2, C8G, RORA-AS1, KMT2E,
MIR128-1, SLC8A3, CD72, ENSG00000214900, DLX2, CAMKK1, FBXO42, MT-TC, SYT7, MSH5, PSMD12, GTF2H4, LINC00463, HTR1A, ZNF547, TNIP3, ALS2, LINC02166, TCP11L2, TLE1-DT, MIR4434, WDR55, MAPKAP1, FHL1P1, GET1,
NMD3, HAVCR2, RPL5P24, PDIA6, EPB41L2, SLC35F5, CYP4A11, ENSG00000273272, ZNF775, LOC124900296, MIR6860, EDRF1-DT, DRD4, SNORA50C, INAFM1, ENSG00000276100, MRPS27, HNRNPH3, ZNF429, ZNF749, POFUT1, DHX35, IL6R-AS1, XPNPEP2, CRYBB2,
DEPDC1-AS1, ENSG00000252139, ENSG00000279742, ENSG00000228274, ENSG00000276089, HEG1, OSGEPL1-AS1, LINC02303, MARCHF9, TMUB2, PSMG1, DDX39B, ACTR8, HAL, POP4, TAF5, ZBED8, IER3, HK2-DT, ZSWIM9, RNVU1-3, XPA, SAMSN1-AS1, ENSG00000272410, COPS5P2,
SETD5, MRFAP1, HPX, PIN4, TDP1, PLEKHM2, BAIAP2L1, CDIPTOSP, TMSB4X, ENSG00000275693, DDX5, ENSG00000267110, ATP5IF1, UBN2, PSME4, TNIP2, ITPR1-DT, MIR571, GTPBP2, ARID1A, H3C12, CAND1, AMER1, ATG12, LRRC46,
ZDHHC5, SPACA7, AL592295.4, ENSG00000278953, ANKS6, ENSG00000223452, ITGAD, MIR5787, BAZ2B, ERFE, NPC1, PLEKHA7, IFRD1, ENSG00000256825, GARS1, AC034223.1, ABHD4, AC016526.4, SND1, ENSG00000239911, RAD51AP1, SYS1-DBNDD2, AL139384.2, GTF2H5, GATA3,
ANKRD13D, TRPC6P5, ADCY7, H4C6, ENSG00000256035, LRRC8D, TLN2, WDR5, SNRNP25, ARL6, ENSG00000279807, PHF12, DPH6-DT, PJA2, ZNF33A, PRMT9, ASPHD1, MPLKIP, SYNPO, TMED9, STX4, GCHFR, PCED1A, CIMIP6, NIPSNAP1,
BPIFC, PTCD1, NOL7, RPS20P28, BLOC1S6, TCEA2, EED, PPP3CA, AC027018.1, TMEM177, ANGEL1, ZNF821, TTC41P, TMEM74, PRPF31, ZNF92, SIGLEC14, ANKRD13A, HEPH, IFT122, RPL6P30, EME2, ENSG00000249881, AKIRIN2, GPATCH4,
MOSMO, SECISBP2, EPS15, LCLAT1, RBM42, SLC35E3, C19orf18, DCTPP1, SMIM13, ENSG00000254692, PMF1, CHKA, CRKL, KCNJ4, ABT1, TSNARE1, AC087521.3, PFKP, ENSG00000254678, LOC102724023, RTCB, SNAPIN, RPL23AP11, TJAP1, FASTK,
ENSG00000273047, PATL1-DT, PFKFB3-AS1, MIR7845, TNFSF10, H3-3A, SCYL1, RAPGEF5, ADCY5, RCOR3, UBE2M, ALG9, EAPP, RHOF, PERM1, RIMS3, ZNF219, JAM2, CAPN1, LINC01215, PDCD1LG2, RPL7A, ENSG00000280166, CLK4, ZNF529,
SLC25A27, AAK1, NDUFA11, ENSG00000253633, NTRK1, RHOB, SLC38A4-AS1, URB1, SZRD1, SUMO1, AXL, ENSG00000255723, RASIP1, ENSG00000176124, ADD3, SLC39A9, SNORD34, AXIN1, HCFC2, MIR1231, CTH, MYL12-AS1, PTPN6, EDNRA, PTGES3L,
ENSG00000196295, RNU6-218P, UNC5CL, DNAJC6, FGF7, LOC100288637, EIF4EBP2, ZNF37BP, MYADM, PIPOX, COXFA4L3, PLD1, SEL1L, ENSG00000272931, AL512598.1, IGSF3, DDX1, ZMIZ1, COL8A2, PCYT1A, ENSG00000177337, ENSG00000230212, ENSG00000278917, RAET1L, ALDH5A1,
FKBP1A, HDAC7, TPRG1, AC004053.1, DAP-DT, ACTR3, BIRC2, RFC2, ENSG00000225880, PIK3CD-AS2, RN7SKP209, GOLGA8M, TUBA4B, STX17, LOC105373496, SYT2, VAT1, RNF144A, ENSG00000259826, ENSG00000260714, KLHL7, ACTG1, ERBB3, RPL10, SPCS3-AS1,
ANKRD52, NCDN, DHX8, FAM177B, ENSG00000256028, PIM2, RNU11, SLC30A9, COG4, NME1-NME2, ENSG00000159216, FBP1, ITGB8, WDR33, RAD50, RAB11B-AS1, ATP6V0E2, CIAO2B, RNU5B-1, CAPZA2, RACGAP1, AC021549.1, ENSG00000283201, PPP6R3, PAOX,
CCDC7, MCM8, IER2, AC067930.1, ENSG00000278050, ENSG00000259425, GOLM2, H2AC21, POLR2F, ZC3H4, ITGA4, APBB2, ACTR3C, AC092139.1, EXOC6B, ARVCF, PAFAH1B2, GNA13, ENSG00000215023, ENSG00000273249, CHPF, PRDX3, KLHL36, SULT1C5P, PTGES,
ZBTB12, AC012368.1, USP48, GTF2F2, CENPE, VSIR, MADD, ENSG00000233170, ENSG00000238164, HADH, MFNG, TEN1, PTTG1IP, ZMPSTE24, BCAS2, PARD6A, SRP9, DOCK4, GLRX5, NUP35, NIPSNAP3B, LOC124900430, PPHLN1, RNU6-333P, ZBTB45,
HIBADH, LINC02846, ADAM8, ZNF808, ENSG00000259316, ENSG00000259687, PPP6C, KDM3A, PTK7, EMG1-1, RNF6, CTNNA1-AS1, H2BC10, NUDT17, AC022726.2, ENSG00000177822, DLD, ZNF500, TUBB4A, PSME2, ICE1, SNED1, STX10, WFDC8, VPS4B,
POLR3B, AKAP11, ENSG00000116957, MEX3D, RASA2, HSD52, RHPN1-AS1, IGKV1D-8, OSGIN1, ENSG00000241641, ETAA1, NRN1, ZBTB43, ZYG11A, RBBP8, RCAN1, SETBP1, BAIAP3, CSNK1E, GNRHR2, CCDC61, CENPO, MEMO1, ENSG00000249249, BCKDK,
ENSG00000237126, AGPAT2, NPEPPS, AC034245.1, TSGA10, ADIPOR1, PRRC1, SCAMP1-AS1, BRPF3, NFIC, SNRNP35, TLE6, ARID1B, ENSG00000226881, FAHD1, KRT2, KDM5C, DPP3, ZNF816, MUL1, SS18L1, DLAT, COL19A1, LGALSL, ENSG00000120709,
LYSMD4, L3HYPDH, ENSG00000255432, LINC03008, AC073046.1, GLRX2, PPM1K, COQ7, MED1, PCBP3, BBS7, GAPVD1, CDKN2A, RNF166, AC005757.1, ENSG00000274269, GTF2H3, UQCR10, PDCL, ENSG00000273106, LOC101927253, ENSG00000225400, MIR4522, LOC101927269, ARF1,
VAMP1, PDSS2, RWDD3-DT, ZNF790-AS1, RNU6-1231P, ATG7, IL20, TOX3, POLR2B, PLGRKT, LIMA1, FAM21EP, ABAT, SPNS1, GLOD4, MIR3661, SLC60A2-DT, AC096745.2, MIR3681HG, NALT1, TMEM9B, RNU7-70P, SEC16A, PABIR3, GABPA,
AUNIP, ILRUN-AS1, ITGA1, AC012073.1, SUGP2, USP6NL, ARFGEF3, SPI1, OASL2P, JCAD, ENSG00000201308, ITGB1BP1, E2F1, VANGL1, IL2RA, RAB18, B4GALNT1, SNRPC, ENSG00000215790, MGP, RNA5SP270, FUNDC2, MLX, ACSL1, CHILL1,
POU2F2, MTARC2, ENSG00000203441, PSMB7, WDHD1, AC026803.2, ZNF518A, ENSG00000267002, NR2C2, NIPAL1, AC105137.2, LINC03052, ENSG00000186301, MCM7, MARCHF6-DT, SMAD4, SMARCC2, STOML1, H4C12, GNPDA2, ADGRG1, ACD, SERAC1, EML4, SDR39U1,
ENSG00000256385, ENSG00000237092, WARS2, NDUFA6, TRIM65, PDE6G, RPSA, CDH7, FAM120A, XXYLT1, AC016738.1, LOC100419830, YTHDF2, STPG1, ATPAF2, SELENOF, MAPKAPK5-AS1, FCER1G, RNU6-92P, ENSG00000249141, RBX1, ENSG00000260927, EPN2, LINC01271, DENND1A,
ENSG00000260081, SLC2A4, SLC12A9, ACIN1, RNF145, LSM14A, OPA3, FBXO5, STK38, ZEB1-AS1, CD80, FURIN, PDCD2, ZNF524, SEC61G, RSF1, GALM, LRRFIP1, PFN2, GRK4, RNU6-1234P, NUDT16, LHB, NUDT8, YIPF6,
TSPAN17, UAP1, ANKS3, GUSB, AC016745.2, ENSG00000279587, ABHD10, BTBD10, MAML2, ENSG00000260828, CCDC110, GNLY, AL160004.1, ZFYVE19, TYMS, AFF3, FBXL19, IL7, COPS9, PIH1D2, SLC12A2-DT, MIR9-1HG, GTF2I, ENSG00000277752, ITFG1,
PTPN23-DT, EFNA4-EFNA3, ENSG00000230955, GPATCH2, H2AX, TTF2, ARGLU1, MCRS1, CENPH, TIPRL, AC090607.5, FLJ13224, CENPBD1P, CDC27, ENSG00000258658, FAM53A, AC092119.3, PLOD3, ELMO1, IRF2BP1, ZMAT2, CLEC2D, ERV3-1, CLIC6, AL080276.2,
R3HDM2, STAU2, DMWD, LCP2, ENSG00000282527, SHOC2, RPL26L1-AS1, ALG13, FSIP1, CTSZ, SLTM, HMBS, YWHAE, NCOA5, TUBB, ZNF490, EIF4G1, AQR, ENSG00000223398, TRPV2, TMEM72-AS1, UQCC5, ARHGEF2-AS2, PARP2, SFXN4,
HS2ST1, AFAP1L2, EPB41, CRYZ, HCFC1, MBOAT2, LTO1, NINJ2-AS1, SMIM35, CNEP1R1, CCDC28B, GUCD1, INSIG1-DT, APPL2, MZT2B, FCER2, AL359711.2, ACOT9, ARL11, PASK, FAM76A, CYFIP1, KLRK1-AS1, ATRNL1, CFAP68,
LYSET, ENSG00000279584, RNF43, ENSG00000256837, RPLP1P13, LOC390282, BRCA2, MIS18BP1, RNF139-DT, ITM2C, SF3B3, ARHGAP18, SLC38A5, HDAC11-AS1, H2AC11, NUDT2, SRPRA, ENSG00000231136, AC100778.2, ZNF675, PIERCE2, PLEKHG5, WDR4, HSF2BP, RBFOX2,
DHX34, H2BC21, KIF13A, NDUFS4, TOMM20L, AC103952.1, LMO4, FAM53B, TIMM9, ZFAND4, MIR6815, THEM4, ZNF324B, ERCC2, ZBTB4, KLHDC10, RETREG3, ENSG00000248475, TRG-AS1, NUP42, NME6, LRRC49, SLC22A5, IRAG2, CDK13,
ENSG00000258959, MDM2, SNORD114-24, GK5, RNGTT, RNU5A-8P, CLTA, C16orf46, MRPL2, ATXN1L, SLC1A1, POLR2H, MIDEAS, TRAPPC6A, ZNF597, ENSG00000214145, ERC2, BHLHE40, MPP2, AC091045.1, PTPRCAP, AC134349.1, LINC02018, YPEL5, ZNF280C,
FAM157A, GPAT3, ENSG00000280015, TCF25, BCL2L1, SORT1, HSDL2, GNG5, AC002310.4, ANKRD23, GTSE1-DT, CCNL1, SERPINB10, RPS11, MICAL2, DNM2, STK38L, MIR5708, ACTR10, ZNF148, ZWINT, ARHGAP21, LIAS, NFU1, DIABLO,
RNF13, TMEM91, RAMP2, AP005121.2, AC004771.4, C2orf42, NOSIP, SRGAP3, SLC51A, ENSG00000268173, IL11RA, SFI1, RAC3, ENSG00000257341, LAPTM4A, CIC, ENSG00000228639, SAMD14, ZBED6, LOC100420424, MTRFR, SLCO1B3, DNASE1L3, RPS6P1, ENSG00000202360,
OSBPL3, BZW2, DPP4, CLMAT3, SLC33A1, ENTPD2, TBC1D4, ZBED5, AL449423.1, AC083880.1, GALNT8, TMSB10, KLRG1, NIFK, SRC, EOLA2, AC013640.1, EIF5B, FABP5P5, JTB-DT, NELFB, ITGB1-DT, ENSG00000259354, AC093865.1, RDH16,
GALNT9, MYPOP, ATP2B1, MAML1, ENSG00000260274, ABHD14A, SNORD42B, ZNF165, RPS17, DAPK1, RELA, ENSG00000182057, OGFR, SUZ12, CDYL-AS1, EML5, ENSG00000253981, SPHK2, GFOD1, CILK1, TBX21, DCP1A, PLAT, ENSG00000213904, ENSG00000231170,
AP003068.3, CCDC124, SRBD1, AL356859.1, CHAF1B, LINC02411, FYTTD1, MSRA, AC010445.1, ZNF622, CASC11, WDR83, KIF21B, TMEM106A, MAPK11, CCNA2, PDPR2P, TRDMT1, ZNF84-DT, IPO7, C11orf58, LINC00635, ENSG00000262481, AP000936.1, TSLIG2,
CRACR2B, RPL23A, NPIPB2, SLC25A32, CCL3, CASP10, FSAF1, TMEM147, KRCC1, SULF2, RAB33A, TK2, CLHC1, GSPT1, BLOC1S4, PRDM11, AL732314.6, HLA-DPA1, TTI2, ARRDC3-AS1, AP000855.1, PUS7L, ENSG00000230501, ADHFE1, FAM86B3P,
RNU6-797P, RTCA, ARHGAP31, GPR89P, SMURF2, SRSF6, CALCB, BLVRB, FOXG1, FOXP4-AS1, RNU5E-1, MAP3K4, ZNF252P, ENSG00000258404, SMARCC1, HHIP, RAB24, CALR3, SLC17A1, ST6GALNAC4, ENSG00000253917, GJA1, PTGER4, ENSG00000272741, NCOA1,
BDH1, FLVCR2, LYRM2, ENSG00000152926, SACK1G, ENSG00000276116, UBE2V1, ALDH18A1, PLPBP, LOC100418965, ENSG00000259498, TUT4, ARMCX3, CD46, UBE2R2, PITRM1, THAP3, FAM187A, KIF18B, AL136361.1, SCLT1, FAM91A1, NEXN, LMNB1-DT, MIR3912,
UBE2O, TPMT, CDK12, PRPSAP1, SLC71A3P, EMP1, ENSG00000258186, POLN, BTG2, ARAP2-AS1, TRPT1, CCT6P3, ENSG00000211678, LOC124903852, ENSG00000242735, MTF2, CHD9, CYP4V2, ENSG00000267282, KRI1, AC009126.1, GCFC2, AKAP1, COX7CP3, TRAM1,
REXO5, LOC124905594, FANCD2, CADPS2, DCTN6-DT, IRF4, RRP7A, LOC124906194, TNRC6A, IFFO2, PLK2, ENSG00000226212, FXYD5, ALKBH3-AS1, DHPS, MIR5188, ENSG00000203804, CLASP1, CD2AP, VKORC1, SCN4B, TRAJ47, PCYOX1, KPNA2, ATP1B3,
MTCH1, ZNF446, ZFP64, RPL9, ARRB2, AC127459.1, FERRY3, ICAM3, CDCA3P1, MAT2A, SHQ1, USP49, RHEX, PCNX3, ENSG00000225969, IFIT2, ENSG00000282933, SLAMF8, SP3, EDN1, IGHMBP2, CPNE9, TBC1D12, AC009961.1, RPS16,
ELK1, SLU7, HSPA1A, ELAPOR1, SMDT1, RCN1, TMEM64, TM4SF19-AS1, BSX, RNF39, CEP152, CNTRL, AUTS2, WARS2-AS1, PANX2, ENSG00000271784, JPT2, ENSG00000260851, AC145285.6, ATP5PD, FGF9, GPR141, MBP, FER, USP9X,
TM7SF2, HMG20A, COMMD3-BMI1, HLA-F-AS1, ZSCAN29, ITFG2-AS1, TOLLIP, ZNF629, ERBB4, AP003419.3, BAG4, RPS10, CDK14, AC006483.2, UGP2, EFL1, ENSG00000271853, ETV4, ZNF425, RAC1, SLCO5A1, SNRPF-DT, TESPA1, CETN2, GCNT1,
ENO1-AS1, ENSG00000271380, KDM2B, TIMM17B, ENSG00000254450, SRRT, FRMPD2, ZNF8-DT, LINC00355, ALOX15, TRIM41, LINC02347, BOLL, ADISSP, WDR53, LINC01480, TEAD1, SYCP2, UQCRFS1-DT, ZSCAN31, CRYBG1, HNRNPU, MS4A10, DOK3, UPF1,
PIK3C2A, LTBP1, TNPO2, HTR5A, LINC01890, GATM, DYRK3, LOC105370777, RNA5SP323, TYW3, COMMD10, XBP1, ENSG00000260265, ENSG00000237352, JAK3, ENSG00000200084, CSF1R, FKBP11, ZNF641, H3C9P, RGS10, DYNC1LI1, ERI2, AP000355.1, TTBK1,
VAV1, TAF1B, MIR4777, SBNO1, ENSG00000256843, VPS13B, TTC9-DT, RPS6KA1, ZNF292, AMFR, B4GALT3, CMTR1, SLF1, RABIF, ENSG00000256206, RNA5SP85, DRAP1, FTSJ3, SFR1, MMS22L, ELFN1-AS1, PCSK1, C17orf58, CASP7, TNFRSF9,
AL691403.2, MITD1, SCO2, DOCK11, MYL5, MED29, KANSL3, SYNGR1, THAP6, ENSG00000231424, ENSG00000225914, KCNA2, SPACA6, GLRA3, SLC25A15, ENTR1, UBE3A, CELF4, FLI1, RPRD2, AC006504.7, AC020978.4, CLYBL-AS2, AC006460.1, S100Z,
CDK9, LHX6, ADAM9, LINC02985, BNIP3P42, TSC22D1-AS1, ENSG00000233806, AL390760.1, HLX-AS1, RPS28, ENSG00000225422, METTL22, PAQR3, AC013394.1, PNPLA3, ENSG00000237298, PTOV1-AS1, NFIA, IFT81, ENSG00000260778, CRELD1, HIC1, SLC35F2, COPS2, ZNF585B,
CSK, ENSG00000267475, MKRN2, NDRG4, MACC1, PRPF40B, AC005786.2, TTC28-AS1, SRSF5, MARK1, RABL3, IL17RB, RCHY1, PSME3IP1, ZNF436, ZNF552, DISP3, RNF125, C1D, GPR19, MYO6, POLR3D, SYK, AP5Z1, YIF1B,
TPM2, RBM3, FAM135A-AS1, PIK3AP1, CCDC92, MARCHF7, PPP5C, LINC01990, PHEX, PGAM1, MTX3, MIR5690, TBL1XR1, FAT1, CBLL1, IPMK, ACTG1P25, PGRMC2, ENSG00000279164, MKRN2OS, SLC35B1, ELAC2, ENSG00000258570, BIVM, RIC1,
LINC01538, MOK, AC003682.1, MIR4519, NR4A1, SLC19A2, SUDS3, LOC102723413, LOC105372705, SMIM29, PPP2R5C, ZFR, ZBTB32, LINC00957, EHHADH, AL139420.2, EXOSC2, RRP9, HGSNAT, MAP2K2, CLCN3, ZNF767P, PHRF1, H2BC18, ITGA7,
AC074050.2, AL161909.2, FAM90A10P, THAP7-AS1, CPEB3, SPPL2A, FBXL19-AS1, PLCXD1, ENSG00000234636, ABHD8, LSG1, SFTA2, MAN2B1, MIR4322, AC073964.1, MEOX1, ZNF575, SPATC1, AC010336.3, CH25H, SPDYA, NPRL2, AL359710.1, DNAL4, WDR45,
SAAL1, LPIN1, ACBD3, SERPINI1, PDLIM5, BASP1-AS1, TSLIG3C, KLHL5, MEN1, FBL, NPR1, MAPK8IP3-AS1, RPS29, YAF2, PIP4K2B, AP4E1, ENSG00000251298, WIPF1, GCSAM, ACTB, RBM28, ENSG00000280198, CLU, FTH1, UBE2K,
POLG, ENSG00000255439, TRAF2, REXO1, LRRC47, IFIH1, PPARGC1B, NIPA1, PPIF, AC135166.1, LINC00467, ENSG00000236514, AL050403.2, PLEKHO2, ENSG00000105793, DTX3, TMTC4, AC011466.1, ILF2, PILRA, AC117394.2, SRRM2, CYSRT1, FZD5, GMFG,
CEP57L1, RAD51D, BRSK1, ENSG00000217801, CCDC91, PSMD3, AC044849.1, ENSG00000257800, HYPK, CTTNBP2, RNU1-33P, RRAGB, SNORA24, RETSAT, MGAT4B, ENSG00000196951, SAP30-DT, POMT1, ENSG00000272146, MYCBPAP, RSL24D1, LINC03227, UBTD2, ENSG00000260148, ENSG00000282199,
IFT38, MBNL1, PRKRIP1, ELMOD3, MS4A14, GEN1, EPS8L2, ADGRA3, TARDBP, COPS4, PNPLA8, NUBPL, CHRNA1, RAB3IP-DT, STUB1-DT, ENSG00000279396, GPN1, RNU5B-4P, CHSY1, PEG10, MIR4453HG, RNF144B, FNDC3A, AL138767.1, HMOX2,
HBEGF, ENSG00000259088, TXN, SLC4A8-AS1, AC239799.1, RPS21, LOC105375924, SACS, ZNF670, MUC1, CLK2, AC090115.1, ENSG00000262099, RNF212, KLF2-DT, MLXIP, RUVBL1-AS1, ENSG00000283549, NKTR, AC087388.1, PCGF2, BCL2L12, ANXA5, ENSG00000230322, PRR4,
GPX1, UBL5, ENSG00000260742, ZRSR2, CFAP119, MKS1, CDON, GON7, DHCR7-DT, ADO, ENSG00000280229, BST2, UMPS, AC009283.1, FAM13A, NOTCH1, ENSG00000255507, EIF4EBP1, ILDR1, C16orf54, RNFT2, H3C11, SDK1, DGAT2-DT, NHERF1,
MIR155HG, MKNK1, LINC01910, UNC5C, INKA1, LHFPL2, RTN4RL1, DUT, SEC14L1, VASH2, SENP5, SLC2A1, ZFP30, SPINDOC, ENSG00000227799, PNRC2, GGCTP1, AL645608.8, SLC31A1, KPNA5, SNORA41, LMBRD2, NRG1, AP1S3, LINC01511,
DCAF5, TMEM143, CERCAM, DPAGT1, RCCD1, MIB1, LAMTOR5, RALGAPA1, PGM5P2, SLC30A1, ENSG00000279227, LINGO1, PSMD14, TMEM245, WNT5B, PRKRA, AC020743.1, SF3B4, PPP5D1P, CDC50A, EFNB2, RBM15-AS1, AC110769.2, KLHL9, MBD3,
ENSG00000250705, ENSG00000245330, GALNT14, AL353708.3, ENSG00000272104, FAM162A, PACRGL, SYNE1, MAPDA, SCARNA16, ENSG00000269054, LYPLAL1-DT, TPD52L2, RNASET2, SLC12A1, LRRC1, AL136115.1, LINC01585, CACNA2D1, DCAF13, RRN3P3, SLC5A6, ELOVL2, ORC5, ENSG00000236519,
NBAS, ICMT-DT, VSIG10, ENSG00000261884, ENSG00000235361, STAT3, ATP5MGP7, DDX49, TEX38, DCUN1D3, PRR13, C8orf44, SIRAL2, TMEM220-AS1, ENSG00000225212, ENSG00000241228, LATS2, ALG2, HEMK1, RBM26, APBA3, CHCHD2, OR9M1P, ALG10B, ZNF664,
AC106874.1, ENSG00000243085, NARS2, COX18, ENSG00000232912, SNRK, ENSG00000235214, PGPEP1, GNAT2, ANKRD42, ENSG00000280247, ATP6V1C1, ARF3, IQGAP1, HTR7, STAG3L3, DGAT1, HERC6, TP63, ATAD1, LOC124901405, FUT8, LRR1, ENSG00000212127, CEP128,
ENSG00000267980, SETD4, AP3B2, RNU6-565P, ENSG00000260413, RAB35, FMR1-AS1, SLC25A14, MTMR4, SSBP2, TWNK, TFB2M, LINC01010, VPS18, OIP5, MIR132, DCAF8-DT, AC006058.3, LINC02909, NGDN, IFT56, BCL11B, ZNF605, PLEKHM1, NUP107,
LINC02321, CDC14B, AC007405.3, ABHD16A, RNU6-353P, DHTKD1, DLG4, AC015912.3, ZNF607, CD22, ZNF582, SVBP, UBXN2B, PRPF6, GPR180, CEP63, RPL37A, NSUN4, SRP14-DT, LMAN1, P3H2, METTL2A, HELB, RC3H1, ANO10,
DNTTIP1, CYTIP, C20orf144, ING1, LOC105378933, RN7SL160P, LOC124900299, TMX4, HABP4, ENSG00000250432, SLC25A24, CEP57, ENSG00000257953, GID8, TMEM106B, AC093010.2, PNISR, NOX1, APTX, PLK3, SYNGR2, TRIR, MCTS2, CUL1, ZNF625,
PIK3C2B, STK4, ASTL, CCZ1B, TMEM231, NECAP2, GPR146, AL023806.1, DPF2, SNRPD1, RNF114, GALK2, MAP4K1, MDH2, MRPS18B, POLRMT, AC096920.1, LOC105370103, ENSG00000279137, SPATA33, NANOS1, ATP8B3, ANK2, AP000769.2, AC051619.8,
ENSG00000263917, SLC45A4, CYC1, DBP, FOXK1, POLR1HASP, HAPLN3, ENSG00000273654, TBILA, ENSG00000228350, IL4I1, C11orf71, TP53I3, IGF1, CARHSP1, SLC7A6, KHSRP, SLC38A1, KIF21A, NOAZFP, AC092119.2, EPG5, SAMD9, ANAPC4, SDF2L1

Factor: NFKB2 (nuclear factor kappa B subunit 2)
